GO term: DNA replication factor A complex
Species: Macaca mulatta
Database: Gene Ontology annotations
Description: A conserved heterotrimeric complex that binds nonspecifically to single-stranded DNA and is required for multiple processes in eukaryotic DNA metabolism, including DNA replication, DNA repair, and recombination. In all eukaryotic organisms examined the complex is composed of subunits of approximately 70, 30, and 14 kDa.
Identifier: GO:0005662
Synonyms: replication protein A; RPA
Parent terms: is a nuclear protein-containing complex; part of nuclear replisome
Aspect: cellular component
Evidence codes: IBA biological aspect of ancestor; IEA electronic annotation

Genes annotated directly (5):
- A0A5F7ZUD2: part of, IBA
- F7DM39: part of, IBA
- RPA1 (replication protein A1): part of, IBA
- RPA2 (replication protein A2): part of, IBA; IEA
- RPA3 (replication protein A3): part of, IBA; IEA

Genes annotated directly: colocalizes with, IEA (8):
PRPF19, BCAS2, TONSL, SMARCAL1, XPA, HELB, PLRG1, CDC5L
